Curated Gene Ontology annotations of one organism
Evidence codes: EXP inferred from experiment

extracellular region (cellular component, GO:0005576)
- P0DW30 (Disintegrin atropoimin): located in, EXP PMID:25457103

Organism: Metlapilcoatlus mexicanus
